Organism: Homo sapiens
Source: DSigDB
Evidence: kinase inhibitor profiling, MRC panel

Targets (57):
- AURKA (aurora kinase A): 2.0% of control activity at 1.00uM
- AURKB (aurora kinase B): 5.0% of control activity at 0.10uM; 3.0% of control activity at 1.00uM; 1.0% of control activity at 10.00uM
- AURKC (aurora kinase C): 2.0% of control activity at 10.00uM
- BRSK2 (BR serine/threonine kinase 2): 0.0% of control activity at 10.00uM
- CAMK1 (calcium/calmodulin dependent protein kinase I): 12.0% of control activity at 10.00uM
- CAMKK2 (calcium/calmodulin dependent protein kinase kinase 2): 13.0% of control activity at 1.00uM; 10.0% of control activity at 10.00uM
- CDK2 (cyclin dependent kinase 2): 5.0% of control activity at 1.00uM; 0.0% of control activity at 10.00uM
- CHEK1 (checkpoint kinase 1): 2.0% of control activity at 10.00uM
- CHEK2 (checkpoint kinase 2): 2.0% of control activity at 10.00uM
- CLK2 (CDC like kinase 2): 13.0% of control activity at 1.00uM
- DYRK2 (dual specificity tyrosine phosphorylation regulated kinase 2): 7.0% of control activity at 10.00uM
- DYRK3 (dual specificity tyrosine phosphorylation regulated kinase 3): 4.0% of control activity at 10.00uM
- FGFR1 (fibroblast growth factor receptor 1): 12.0% of control activity at 1.00uM; 2.0% of control activity at 10.00uM
- FLT1 (fms related receptor tyrosine kinase 1): 8.0% of control activity at 1.00uM
- GSK3B (glycogen synthase kinase 3 beta): 3.0% of control activity at 10.00uM
- HIPK2 (homeodomain interacting protein kinase 2): 14.0% of control activity at 10.00uM
- IKBKE (inhibitor of nuclear factor kappa B kinase subunit epsilon): 9.0% of control activity at 0.10uM; 5.0% of control activity at 1.00uM; 0.0% of control activity at 10.00uM
- INSRR (insulin receptor related receptor): 10.0% of control activity at 10.00uM
- JAK2 (Janus kinase 2): 7.0% of control activity at 0.10uM; 2.0% of control activity at 1.00uM
- LCK (LCK proto-oncogene, Src family tyrosine kinase): 14.0% of control activity at 10.00uM
- MAP2K1 (mitogen-activated protein kinase kinase 1): 2.0% of control activity at 10.00uM
- MAP3K11 (mitogen-activated protein kinase kinase kinase 11): 11.0% of control activity at 0.10uM; 2.0% of control activity at 1.00uM
- MAP3K7 (mitogen-activated protein kinase kinase kinase 7): 8.0% of control activity at 0.10uM; 1.0% of control activity at 1.00uM
- MAP3K9 (mitogen-activated protein kinase kinase kinase 9): 5.0% of control activity at 1.00uM
- MAP4K2 (mitogen-activated protein kinase kinase kinase kinase 2): 10.0% of control activity at 1.00uM
- MAPK1 (mitogen-activated protein kinase 1): 6.0% of control activity at 10.00uM
- MAPK15 (mitogen-activated protein kinase 15): 2.0% of control activity at 10.00uM
- MAPK3 (mitogen-activated protein kinase 3): 5.0% of control activity at 10.00uM
- MARK1 (microtubule affinity regulating kinase 1): 13.0% of control activity at 0.10uM; 8.0% of control activity at 1.00uM
- MARK2 (microtubule affinity regulating kinase 2): 10.0% of control activity at 0.10uM; 5.0% of control activity at 1.00uM
- MARK3 (microtubule affinity regulating kinase 3): 12.0% of control activity at 0.01uM; 6.0% of control activity at 0.10uM; 3.0% of control activity at 1.00uM; 2.0% of control activity at 10.00uM
- MARK4 (microtubule affinity regulating kinase 4): 15.0% of control activity at 0.10uM; 9.0% of control activity at 1.00uM
- MELK (maternal embryonic leucine zipper kinase): 11.0% of control activity at 1.00uM; 4.0% of control activity at 10.00uM
- MKNK1 (MAPK interacting serine/threonine kinase 1): 1.0% of control activity at 10.00uM
- MKNK2 (MAPK interacting serine/threonine kinase 2): 15.0% of control activity at 1.00uM; 6.0% of control activity at 10.00uM
- NEK2 (NIMA related kinase 2): 7.0% of control activity at 10.00uM
- NUAK1 (NUAK family kinase 1): 7.0% of control activity at 0.10uM; 7.0% of control activity at 1.00uM
- PAK4 (p21 (RAC1) activated kinase 4): 6.0% of control activity at 10.00uM
- PAK5 (p21 (RAC1) activated kinase 5): 15.0% of control activity at 10.00uM
- PDK1 (pyruvate dehydrogenase kinase 1): 9.0% of control activity at 0.10uM; 3.0% of control activity at 1.00uM; 1.0% of control activity at 10.00uM
- PHKA2 (phosphorylase kinase regulatory subunit alpha 2): 2.0% of control activity at 10.00uM
- PKN2 (protein kinase N2): 1.0% of control activity at 10.00uM
- PRKAA2 (protein kinase AMP-activated catalytic subunit alpha 2): 3.0% of control activity at 1.00uM; 1.0% of control activity at 10.00uM
- PRKACA (protein kinase cAMP-activated catalytic subunit alpha): 10.0% of control activity at 10.00uM
- PRKCA (protein kinase C alpha): 10.0% of control activity at 10.00uM
- PRKD1 (protein kinase D1): 2.0% of control activity at 10.00uM
- ROCK2 (Rho associated coiled-coil containing protein kinase 2): 10.0% of control activity at 1.00uM; 2.0% of control activity at 10.00uM
- RPS6KA1 (ribosomal protein S6 kinase A1): 4.0% of control activity at 10.00uM
- RPS6KA3 (ribosomal protein S6 kinase A3): 11.0% of control activity at 10.00uM
- RPS6KB1 (ribosomal protein S6 kinase B1): 6.0% of control activity at 10.00uM
- SGK1 (serum/glucocorticoid regulated kinase 1): 8.0% of control activity at 10.00uM
- SRC (SRC proto-oncogene, non-receptor tyrosine kinase): 10.0% of control activity at 10.00uM
- STK26 (serine/threonine kinase 26): 13.0% of control activity at 10.00uM
- STK3 (serine/threonine kinase 3): 15.0% of control activity at 10.00uM
- SYK (spleen associated tyrosine kinase): 6.0% of control activity at 10.00uM
- TBK1 (TANK binding kinase 1): 9.0% of control activity at 0.10uM; 6.0% of control activity at 1.00uM; 2.0% of control activity at 10.00uM
- YES1 (YES proto-oncogene 1, Src family tyrosine kinase): 11.0% of control activity at 10.00uM

Compound: BX-795
